CTD Gene-Chemical Interactions
Organism: Homo sapiens
Source: Harmonizome
Chemical-gene interactions curated from literature

## 2-nitropropane
A C-nitro compound that has formula C3H7NO2. (Chemical Entities of Biological Interest Ontology, CHEBI_16037)
Genes: AFP, APEX1, CASP3, CAT, POLB

## telenzepine
Genes: CHRM1

## lavendustin A
Genes: BDNF, CYP1A1

## sevelamer
Genes: FGF23, PTH

## 1,4-dibromobenzene
A dibromobenzene that has formula C6H4Br2. (Chemical Entities of Biological Interest Ontology, CHEBI_37150)
Genes: CAT

## vofopitant
Genes: TACR1

## 7-hydroxymethotrexate
Genes: ABCG2

## olomoucine
Genes: CDK1, CDK2, RB1, SP1, TP53, TPI1

## hydroxymethylbilane
Genes: HMBS

## aminoflavone
Genes: AHR

## Deuteroporphyrins
Genes: HMOX1, HMOX2, SLCO1B1

## ethylenediamine
Genes: TYR

## ergocryptine
Genes: CASP3

## 5-benzylacyclouridine
Genes: TNF, UPP1

## Valerates
Genes: SLC5A8

## tobacco tar
Genes: CYP1A2, HRAS, NFKB1, NFKBIB, RELA

## Octoxynol
Genes: IL1A, KCNH2, TRPV1

## acetophenazine
Genes: AR

## Estrenes
Genes: ESR1

## 2-iodobenzenamine
Genes: AHR

## malealdehyde
A but-2-enedial that has formula C4H4O2. (Chemical Entities of Biological Interest Ontology, CHEBI_38126)
Genes: CYP2E1, FGF1

## GW0072
Genes: IFNG, IL1B, TNF

## elzasonan
Genes: ADRB2

## Polyurethanes
Genes: TNF

## eritoran
A lipid A derivative used for the treatment of severe sepsis. (Chemical Entities of Biological Interest Ontology, CHEBI_68609)
Genes: GPT

## ME 3277
Genes: ABCG2

## 3-cyano-7-ethoxycoumarin
Genes: CYP1A2

## Nigericin
A polyether antibiotic which affects ion transport and ATPase activity in mitochondria. It is produced by Streptomyces hygroscopicus. (Chemical Entities of Biological Interest Ontology, CHEBI_7569)
Genes: CASP1, DPP7, IL1B, NNAT, STAR, TNF

## tiliroside
Genes: APP

## Acetone
Genes: CAT, CYP1A1, CYP1A2, CYP2C9, CYP2E1, TRPM8

